Gene list: lateral plasma membrane
Species: Homo sapiens
Database: Harmonizome dataset COMPARTMENTS Text-mining Protein Localization Evidence Scores
Description: The portion of the plasma membrane at the lateral side of the cell. In epithelial cells, lateral plasma membranes are on the sides of cells which lie at the interface of adjacent cells. (Gene Ontology, GO_0016328)
Set type: cellular component
Association: protein-cellular component associations from automated text-mining of biomedical literature
Measurement: association by text-mining

Genes (82):
- TJP1 (tight junction protein 1)
- CDH1 (cadherin 1)
- OCLN (occludin)
- CLDN1 (claudin 1)
- DNAH8 (dynein axonemal heavy chain 8)
- APC (APC regulator of Wnt signaling pathway)
- CLDN7 (claudin 7)
- BLM (BLM RecQ like helicase)
- GJB1 (gap junction protein beta 1)
- STX3 (syntaxin 3)
- GJA1 (gap junction protein alpha 1)
- SPTBN5 (spectrin beta, non-erythrocytic 5)
- ACP3 (acid phosphatase 3)
- AQP5 (aquaporin 5)
- CNGA4 (cyclic nucleotide gated channel subunit alpha 4)
- ALPG (alkaline phosphatase, germ cell)
- ALPL (alkaline phosphatase, biomineralization associated)
- ALPP (alkaline phosphatase, placental)
- STX4 (syntaxin 4)
- CNKSR2 (connector enhancer of kinase suppressor of Ras 2)
- VAMP8 (vesicle associated membrane protein 8)
- ANK1 (ankyrin 1)
- DSP (desmoplakin)
- STX2 (syntaxin 2)
- TJP3 (tight junction protein 3)
- GJB5 (gap junction protein beta 5)
- TJP2 (tight junction protein 2)
- PIK3C2B (phosphatidylinositol-4-phosphate 3-kinase catalytic subunit type 2 beta)
- JUP (junction plakoglobin)
- CTNNB1 (catenin beta 1)
- TMOD3 (tropomodulin 3)
- H1-10 (H1.10 linker histone)
- ATP2B1 (ATPase plasma membrane Ca2+ transporting 1)
- CDH2 (cadherin 2)
- FTL (ferritin light chain)
- CTNND1 (catenin delta 1)
- FTH1 (ferritin heavy chain 1)
- MYBL1 (MYB proto-oncogene like 1)
- NT5E (5'-nucleotidase ecto)
- EPB41 (erythrocyte membrane protein band 4.1)
- CD79A (CD79a molecule)
- ANK3 (ankyrin 3)
- PKP4 (plakophilin 4)
- GUK1 (guanylate kinase 1)
- PIGR (polymeric immunoglobulin receptor)
- PBK (PDZ binding kinase)
- VCL (vinculin)
- ABCC1 (ATP binding cassette subfamily C member 1 (ABCC1 blood group))
- CD44 (CD44 molecule (IN blood group))
- ATP11A (ATPase phospholipid transporting 11A)
- CDH4 (cadherin 4)
- CNGB1 (cyclic nucleotide gated channel subunit beta 1)
- SLC20A2 (solute carrier family 20 member 2)
- ATP2B4 (ATPase plasma membrane Ca2+ transporting 4)
- SPTB (spectrin beta, erythrocytic)
- CLDN4 (claudin 4)
- AQP9 (aquaporin 9)
- RALGDS (ral guanine nucleotide dissociation stimulator)
- SPTBN4 (spectrin beta, non-erythrocytic 4)
- EPB41L1 (erythrocyte membrane protein band 4.1 like 1)
- CLDN16 (claudin 16)
- CLDN5 (claudin 5)
- IGHV1-2 (immunoglobulin heavy variable 1-2)
- MARVELD2 (MARVEL domain containing 2)
- AVP (arginine vasopressin)
- ALCAM (activated leukocyte cell adhesion molecule)
- EPB41L2 (erythrocyte membrane protein band 4.1 like 2)
- DVL2 (dishevelled segment polarity protein 2)
- CALM2 (calmodulin 2)
- CALM3 (calmodulin 3)
- CALM1 (calmodulin 1)
- STXBP3 (syntaxin binding protein 3)
- COL7A1 (collagen type VII alpha 1 chain)
- GJB3 (gap junction protein beta 3)
- PTCH1 (patched 1)
- TCF4 (transcription factor 4)
- SPTBN1 (spectrin beta, non-erythrocytic 1)
- VAV2 (vav guanine nucleotide exchange factor 2)
- LPO (lactoperoxidase)
- SERPINB8 (serpin family B member 8)
- PALS1 (protein associated with LIN7 1, MAGUK p55 family member)
- AQP2 (aquaporin 2)
